GO term: hormone binding
Species: Rattus norvegicus
Database: Gene Ontology annotations
Description: Binding to an hormone, a naturally occurring substance secreted by specialized cells that affect the metabolism or behavior of cells possessing functional receptors for the hormone. Hormones may be produced by the same, or different, cell as express the receptor.
Identifier: GO:0042562
Parent terms: is a binding
Child terms with annotated genes: androgen binding (4); peptide hormone binding (51); choriogonadotropin hormone binding (1); epidermal growth factor binding (3); epinephrine binding (7); adiponectin binding (3); thyroid hormone binding (7); estrogen binding (2); steroid hormone binding (7)
Aspect: molecular function
Evidence codes: IBA biological aspect of ancestor; IDA direct assay; IEA electronic annotation; IMP mutant phenotype; IPI physical interaction; ISO sequence orthology; ISS sequence or structural similarity

Genes annotated directly (17):
- Hk3 (hexokinase 3): enables, IPI with RGD:69123 PMID:11068878
- Serpina7 (serpin family A member 7): enables, IDA PMID:1520259
- Mc1r (melanocortin 1 receptor): enables, IMP PMID:16454799
- Mchr1 (melanin-concentrating hormone receptor 1): enables, IDA PMID:12505154
- Calr (calreticulin): enables, IPI with melatonin PMID:12603316
- Amhr2 (anti-Mullerian hormone receptor type 2): enables, ISS; IEA; ISO
- Mc4r (melanocortin 4 receptor): enables, IDA PMID:21527895; IEA
- Esr1 (estrogen receptor 1): enables, IMP PMID:15105439; IDA PMID:17928626
- Lrp2 (LDL receptor related protein 2): enables, IPI with Lep PMID:15131016; IBA
- Mc5r (melanocortin 5 receptor): enables, IMP PMID:16454799; IDA PMID:8179577; IEA
- Pgr (progesterone receptor): enables, IMP PMID:11113338
- Npr1 (natriuretic peptide receptor 1): enables, IEA; ISO
- Esr2 (estrogen receptor 2): enables, IMP PMID:15105439; IDA PMID:17928626
- Mc3r (melanocortin 3 receptor): enables, IEA
- Lhcgr (luteinizing hormone/choriogonadotropin receptor): enables, IEA
- Ttr (transthyretin): enables, IDA PMID:11995998
- Nr3c1 (nuclear receptor subfamily 3, group C, member 1): enables, IPI with PubChem_Compound:5743 PMID:21325249

Genes annotated directly: enables, ISO (6):
- Abhd2 (abhydrolase domain containing 2, acylglycerol lipase)
- Crym (crystallin, mu)
- Mtnr1a (melatonin receptor 1A)
- Npr2 (natriuretic peptide receptor 2)
- Npr3 (natriuretic peptide receptor 3)
- Rxfp1 (relaxin family peptide receptor 1)

Further genes annotated to more specific terms (73):
Adipor1, Adipor2, Adra2a, Adra2b, Adra2c, Adrb2, Adrb3, Aldh1a3, Anxa5, Ar, Atp1a1, Atp1a2, Avpr1a, Avpr1b, Avpr2, C2cd2l, Calcr, Calcrl, Cckar, Cckbr, Cdh13, Cmklr1, Cmklr2, Crhbp, Crhr1,
Crhr2, Ctsh, Drd4, Ednrb, Egfr, Fshr, Galr1, Galr2, Galr3, Gcgr, Ghr, Ghrhr, Ghsr, Gipr, Glp1r, Gper1, Hcrtr1, Hcrtr2, Ide, Igf1r, Il23r, Inhba, Insr, Lepr, Npy4r,
Oxtr, Pde3a, Pik3r1, Pkm, Prlhr, Prlr, Pth1r, Ramp1, Ramp2, Rela, Rnls, Rxfp2, Sctr, Sec61b, Shbg, Shc1, Slc39a9, Slc40a1, Sult2b1, Thra, Thrb, Tspo, Vipr1
